Regulator: TCF7L2 (transcription factor 7 like 2)
Species: Homo sapiens
Database: RegNetwork

Targets (35):
ABCB1 ACVRL1 BIRC5 CCND1 CCND2 CCND3 CREBBP CSNK2A1 CSNK2A2 CTBP1 CTBP2 CTNNB1 CTNNBIP1 DAXX EP300 FOSL1 GATA3 GLCE HECA JUN JUP MITF MMP7 MYC NLK
PPARD PSEN1 PTGS2 RUVBL1 SMAD4 SNAI2 SOX17 STARD7 STAT3 WWC1
